Organism: Mus musculus
Source: MSigDB 2026.2.Mm, GO biological process

Members (23):
- Abat (4-aminobutyrate aminotransferase)
- Htr1a (5-hydroxytryptamine (serotonin) receptor 1A)
- Itgam (integrin alpha M)
- Gpr37 (G protein-coupled receptor 37)
- Pnkd (paroxysmal nonkinesiogenic dyskinesia)
- Maob (monoamine oxidase B)
- Prkn (parkin RBR E3 ubiquitin protein ligase)
- Tacr3 (tachykinin receptor 3)
- Htr2c (5-hydroxytryptamine (serotonin) receptor 2C)
- Snca (synuclein, alpha)
- Hprt1 (hypoxanthine phosphoribosyltransferase 1)
- Npy (neuropeptide Y)
- Park7 (Parkinson disease (autosomal recessive, early onset) 7)
- Drd4 (dopamine receptor D4)
- Drd1 (dopamine receptor D1)
- Vps35 (VPS35 retromer complex component)
- Nr4a2 (nuclear receptor subfamily 4, group A, member 2)
- Chrnb2 (cholinergic receptor nicotinic beta 2 subunit)
- Comt (catechol-O-methyltransferase)
- Epas1 (endothelial PAS domain protein 1)
- Vhl (von Hippel-Lindau tumor suppressor)
- Nt5dc2 (5'-nucleotidase domain containing 2)
- Slc6a3 (solute carrier family 6 (neurotransmitter transporter, dopamine), member 3)

Set: GOBP_REGULATION_OF_CATECHOLAMINE_METABOLIC_PROCESS
regulation of catecholamine metabolic process
Exact source: GO:0042069
